multidendritic dendrite
Drosophila melanogaster, FlyBase phenotype annotations (phenotypic class, or the anatomical structure affected)

Any dendrite (FBbt:00005110) that is part of some multidendritic neuron (FBbt:00005209).

Identifier: FBbt:00005211
Parent terms: is a dendrite; part of multidendritic neuron

Genes whose perturbation gives this phenotype (1):
- G9a (G9a): G9a<DD2> (third instar larval stage) PMID:21245904; G9a<DD1> (third instar larval stage) PMID:21245904
